Organism: Homo sapiens
Source: Harmonizome dataset COSMIC Cell Line Gene CNV Profiles
Set type: cell line
Association: gene-cell line associations by copy number variation of gene across cell lines
Measurement: copy number variation by microarray

High copy number (5):
DDX1, MYCN, MYCNOS, CYRIA, SNORA40

Low copy number (3):
MST1L, CROCC, BTNL3

Gene set: NB17
